Organism: Homo sapiens
Source: ChEA3, Enrichr query co-occurrence library
Content: the 300 genes that most often appear with the factor in gene lists submitted for enrichment analysis

Co-occurring genes (299):
ETS1, LAPTM5, ARHGDIB, TOX4, NCOA3, TGFBR2, MEF2C, PTPRC, CXCR4, DLEC1, RUNX1, PXDN, IKZF1, IRF8, ZEB2, ITGB2, DDR2, VIM, CD53, FYB1, INPP5D, CD44, EGR1, LMO2, WIPF1,
CD93, S1PR1, AURKB, RCSD1, TCF7L2, MYC, EBF1, THBS1, JUN, PLEK, LCP2, SRGN, HCLS1, PRKCB, ELK3, ITGA4, FN1, ERG, CCND2, FOS, TGFBI, RAC2, CORO1A, BHLHE40, ST8SIA4,
CD74, DOCK2, DUSP6, RASSF2, GIMAP4, PRKCH, NRP1, DAB2, FLT1, MAF, KLF4, CSF1R, ANXA1, PRDM1, TRAF3, ALOX5AP, CELF2, EPAS1, SPI1, KCTD12, LYN, CTSS, DOCK10, LY86, PLXNC1,
DOCK8, MAFB, ICAM1, MSN, MYO1F, DPYSL2, APBB1IP, LSP1, SPARC, TNFRSF1B, CXCL10, KLF2, FCER1G, ARHGAP25, GIMAP6, NIBAN1, PECAM1, TGM2, CAV1, FXYD5, TXNIP, GBP2, MMP2, IGFBP7, IL7R,
SEPSECS, COL1A1, EFNA2, ATF3, TINAGL1, TYROBP, FBN1, CTSC, EMP1, PLPPR3, STAT1, RFTN1, TGFB1, STAB1, LEF1, HOOK2, RASGRP3, KLHL7, CD48, ITGA6, RUNX3, ELMO1, NCKAP1L, CD34, CYTH4,
TLR4, HHEX, ENG, COL4A2, PDGFRA, B2M, GNG11, IFITM3, IRF1, SELPLG, SYK, NCF4, CXCL12, CDH5, SMIM29, SAMSN1, KDR, ZFP36, LGALS1, EGR2, PTP4A3, ABCA1, TAL1, COL3A1, RGS2,
AHNAK, CYBB, ZFP36L2, TAGLN2, COL4A1, KLF6, MECOM, FYN, IL2RG, DUSP12, ANXA2, MRTFA, FGL2, C3AR1, LYL1, NFATC1, TIMP3, SGK1, CCN2, ZFP36L1, TNFAIP3, ITGAL, COTL1, CDKN1A, VCAN,
ZEB1, SOCS3, IL10RA, ARHGEF6, RHOJ, PIK3CG, MPEG1, PLXND1, PDE4B, JUNB, CD84, FOXP1, NID1, NOTCH1, ARHGAP45, ADAMTS1, PXMP2, ID3, VWF, CD37, PDGFRB, HHAT, AKAP12, CELSR1, THBD,
CSF2RB, C1QB, NCF2, PTPN6, IQGAP2, GATA2, GLIPR1, ADAM19, PLCG2, VCAM1, CCND1, GMFG, IGF1, CAVIN2, CD52, MYH9, CYP1B1, PREX1, TEK, CD14, EMP3, ITGAM, ACTA2, RIPOR2, ANTXR2,
CCL2, GAS7, MYLK, SERPINE1, CD38, IGFBP5, ENTPD1, COL5A1, COL1A2, SP100, SMAD3, IFIT3, BTG2, CFH, STING1, IGFBP4, CCN1, MEIS1, NEDD9, LRIG1, HLX, BASP1, C3, FERMT3, LGALS13,
NFIA, CNN2, F2R, NDRG1, GASK1B, ARHGAP15, CTDSP2, GYPC, SERPINB8, HCK, RGS10, MYOF, ARL4C, EVI2A, PTGER4, MFNG, GSN, RORA, GATA3, GIMAP8, ADGRE5, CASP1, GNG2, BCL2, KIT,
ID2, C1QA, ICAM2, COLEC12, CHST11, NELL2, IL16, DCN, CD36, CDH11, TNC, SAMD9L, IGFBP3, VAV1, SERPINE2, IL1B, POSTN, AXL, ITM2C, EVI2B, TNS1, GPR65, CEBPA, RUNX2

Transcription factor: FLI1 (Fli-1 proto-oncogene, ETS transcription factor)
